# response to acrylamide

Organism: Homo sapiens
Source: Gene Ontology annotations
Aspect: biological process
Evidence codes: IEA electronic annotation

Any process that results in a change in state or activity of a cell or an organism (in terms of movement, secretion, enzyme production, gene expression, etc.) as a result of an acrylamide stimulus.

Genes annotated directly (2):
- OPRK1 (opioid receptor kappa 1): involved in, IEA
- NEFL (neurofilament light chain): involved in, IEA

Identifier: GO:1903937
Parent terms: is a response to nitrogen compound; is a response to oxygen-containing compound
